Organism: Homo sapiens
Source: Enrichr library Azimuth 2023
Set type: marker genes of a cell type
Resource: https://azimuth.hubmapconsortium.org/

Genes (9):
ADRA1D CACNA1D CLIC5 CTC-535M15.2 GRIK2 HBA1 MAMDC2 TMTC1 TSHZ2

Gene list: Fetal Development-L2-Spleen-Stromal Cells
